Ddit3 (DNA-damage inducible transcript 3)
Mus musculus, TransmiR v3, ChIP-seq

Level 1: binding at a predicted promoter (1):
mmu-mir-3473d
